Organism: Caenorhabditis elegans
Source: WormEnrichr library Coexpression Predicted GO Biological Process 2018
Set type: genes predicted for the term from their co-expression with genes already linked to it

Genes (174):
alg-2, apc-11, apm-3, aptf-2, aptf-4, ari-1.2, ari-1.3, asd-1, asp-19, atg-16.1, atg-7, atgl-1, baf-1, bub-3, C50F2.1, capg-2, ccch-5, cdc-25.3, cdk-1, cdk-11.2, cdl-1, cdt-1, cec-3, cec-4, ceh-39,
ceh-93, csn-2, ctf-8, cul-1, cyb-1, cyn-4, cyn-8, dcn-1, dct-13, ddi-1, ddx-17, dhhc-9, div-1, dot-1.4, dsh-2, efl-1, eftu-2, epg-2, epg-6, ergo-1, ets-7, F18E3.10, F19F10.1, F33H2.3, F39F10.3,
F40F4.7, fbxl-2, flh-1, flh-3, fzy-1, gadr-2, gadr-3, gadr-4, gadr-5, gbh-1, gfi-3, gut-2, ham-3, hcf-1, hda-1, hda-3, hel-1, him-10, hlh-2, hlh-3, hse-5, hst-2, ify-1, K05C4.9, K07C5.3,
kbp-2, kin-33, kle-2, knl-1, kqt-1, lin-12, lin-35, lin-53, lin-65, lin-9, lmn-1, lrr-1, M04D5.1, mcm-4, mcm-7, mdf-2, mis-12, mom-4, npp-2, nrde-3, orc-5, pafo-1, pap-1, pap-3, pcm-1,
pcn-1, pcrg-1, pdk-1, pgp-4, pir-1, pold-2, pole-2, pqbp-1.1, pri-1, prmt-9, prps-1, R02C2.1, R04A9.7, R04B3.2, rba-1, repo-1, rnh-2, rnr-1, rnr-2, row-1, rpa-1, rpa-2, rsa-1, rsp-1, rsp-2,
san-1, sdc-1, sdz-12, sdz-28, set-1, sex-1, sir-2.1, skr-10, skr-7, slc-17.2, smf-1, sms-2, snfc-5, snrp-40.1, spr-3, spr-4, sprp-4, srdf-2.1, srh-122, srh-141, srh-251, srh-289, srh-301, sup-36, swan-1,
swsn-2.2, taf-11.1, tba-1, thoc-3, toe-2, txt-2, ubc-12, ubq-1, unc-37, ung-1, vang-1, vet-6, wdr-5.1, xol-1, Y105C5A.1, Y116A8C.19, Y34B4A.2, Y60A9.3, Y94A7B.11, zeel-1, zen-4, zhp-3, ZK1127.3, ztf-11

Gene set: regulation of transferase activity (GO:0051338)
